Melanoma A-375 BTO:0002806 3hrs 50cm 300to1650 Rep3
Homo sapiens, Enrichr library ProteomicsDB 2020

Set type: proteins with high abundance in a cell line or tissue by mass spectrometry
Resource: https://www.proteomicsdb.org/

Genes (153):
COL4A2, USP40, TUBB4A, ACY1, S100A13, REST, EVI5, TRERF1, FCER1G, VIM, PPFIBP1, MELTF, UBQLN4, ALDH1A3, ZBTB2, S100A1, HMGA1, PLXNA2, SPRY4, CBFA2T2, S100B, RPS13, HPCAL1, SOX10, MOCOS,
P3H3, LARP6, EPC1, NOL3, TTC21B, AKT3, TBX3, RUVBL1, GEMIN7, THEM4, STOML2, BCOR, GLS2, MZT2B, NAP1L1, ARHGEF11, DCTN2, CCT6B, NDUFAB1, BTF3, CSPP1, PRKCSH, SREBF2, PLOD3, ANXA1,
CASZ1, IMPDH2, S100A6, TNRC6C, FOSL1, MAPK1IP1L, ATP5MF, LMTK2, COASY, SENP6, BSCL2, DNAJC6, ADAT1, AMACR, INPP5F, FBXO11, NKAP, LYPLA2, NPM1, TOMM6, CSPG4, CNPY4, NES, PJA2, MAGEA4,
PHF21A, DPYSL5, BTF3L4, PYGB, H2AC21, STARD13, ACP6, IL13RA2, SNX14, MAPKAP1, POLI, ITGB8, BARD1, TNRC18, ERO1B, CMTM7, H1-0, LATS1, BLTP3A, CAPS, TOMM22, MTAP, NFIX, ZKSCAN1, KDM6A,
TPCN1, SARM1, POMGNT1, SEC61G, HNRNPR, SIK2, SLC26A2, RPL10, PHC2, SPICE1, UQCRFS1, ARHGAP39, KIF3C, RPLP1, CDK2AP1, SLC37A4, DYNLL1, DNM3, GTF2IRD1, SLC4A7, PHF12, SH3BGRL3, BANF1, LYST, UBQLN1,
HSBP1, ATOX1, EIF5A, YIPF2, RGL2, CA5B, BCL7B, TUBB3, CTNNA2, ETHE1, SYNM, AMOTL1, RPLP2, UBE2N, NDEL1, RPS5, FAAP100, AHDC1, MANSC1, SOD3, C1QBP, MPI, LOXL4, PURA, ASB9,
SV2A, EIF4EBP1, FRMD4A
